GO term: short-chain fatty acid metabolic process
Species: Mus musculus
Database: Gene Ontology annotations
Description: The chemical reactions and pathways involving a short-chain fatty acid. A short-chain fatty acid has an aliphatic tail containing fewer than 6 carbons.
Identifier: GO:0046459
Synonyms: short-chain fatty acid metabolism
Parent terms: is a fatty acid metabolic process
Child terms with annotated genes: propionate metabolic process (2); butyrate metabolic process (1); short-chain fatty acid catabolic process (10); short-chain fatty acid biosynthetic process (3)
Aspect: biological process
Evidence codes: IDA direct assay; IEA electronic annotation; ISO sequence orthology; ISS sequence or structural similarity

Genes annotated directly (3):
- Acot4 (acyl-CoA thioesterase 4): involved in, IDA PMID:16940157; IEA; ISO
- Acot9 (acyl-CoA thioesterase 9): involved in, IDA PMID:23864032
- Crat (carnitine acetyltransferase): involved in, ISS; IEA; ISO

Further genes annotated to more specific terms (13):
- Acads (acyl-Coenzyme A dehydrogenase, short chain)
- Acss1 (acyl-CoA synthetase short-chain family member 1)
- Acss2 (acyl-CoA synthetase short-chain family member 2)
- Ces1a (carboxylesterase 1A)
- Ces1b (carboxylesterase 1B)
- Ces1c (carboxylesterase 1C)
- Ces1d (carboxylesterase 1D)
- Ces1e (carboxylesterase 1E)
- Ces1f (carboxylesterase 1F)
- Ces1g (carboxylesterase 1G)
- Ces1h (carboxylesterase 1H)
- Oxsm (3-oxoacyl-ACP synthase, mitochondrial)
- Phyh (phytanoyl-CoA hydroxylase)
